Organism: Drosophila melanogaster
Source: FlyEnrichr library GO Biological Process 2018
Set type: genes annotated to a Gene Ontology biological process

Genes (14):
Cdlc2 CG13074 CG8407 ctp dop mle scf Sdic1 Sdic2 Sdic3 Sdic4 SdicC SERCA sw

Set: positive regulation of ATPase activity (GO:0032781)
